HYAL3
Homo sapiens, Harmonizome dataset Pathway Commons Protein-Protein Interactions

hyaluronoglucosaminidase 3. This gene encodes a member of the hyaluronidase family. Hyaluronidases are endoglycosidase enzymes that degrade hyaluronan, one of the major glycosaminoglycans of the extracellular matrix. The regulated turnover of hyaluronan plays a critical role in many biological processes including cell proliferation, migration and differentiation. The encoded protein may also play an important role in sperm function. This gene is one of several related genes in a region of chromosome 3p21.3 associated with tumor suppression, and the expression of specific transcript variants may be indicative of tumor status. Alternatively spliced transcript variants encoding multiple isoforms have been observed for this gene, and some isoforms may lack hyaluronidase activity. This gene overlaps and is on the same strand as N-acetyltransferase 6 (GCN5-related), and some transcripts of each gene share a portion of the first exon. [provided by RefSeq, Jan 2011] (NCBI Entrez Gene Database, 8372)

Link: http://www.ncbi.nlm.nih.gov/gene/8372
Set type: interacting protein
Association: protein-protein associations from low-throughput or high-throughput protein-protein interaction data
Measurement: association by data aggregation

Genes (2):
SLC22A2, HNF4A
